Organism: Xenopus laevis
Source: Gene Ontology annotations
Aspect: cellular component
Evidence codes: IEA electronic annotation

Genes annotated directly: located in, IEA (36):
- appl2.L (adaptor protein, phosphotyrosine interacting with PH domain and leucine zipper 2 L homeolog)
- dnm1.S (dynamin 1 S homeolog)
- dnm2.L (dynamin 2 L homeolog)
- dnm2.S (dynamin 2 S homeolog)
- inpp5b.L (inositol polyphosphate-5-phosphatase B L homeolog)
- MGC75872.S (uncharacterized protein MGC75872 S homeolog)
- mtmr4.L (myotubularin related protein 4 L homeolog)
- ocrl.L (oculocerebrorenal syndrome of Lowe L homeolog)
- ocrl.S (oculocerebrorenal syndrome of Lowe S homeolog)
- pikfyve.L (phosphoinositide kinase, FYVE finger containing L homeolog)
- rab10.L (RAB10, member RAS oncogene family L homeolog)
- rab20.L (RAB20, member RAS oncogene family L homeolog)
- rab20.S (RAB20, member RAS oncogene family S homeolog)
- rab22a.L (RAB22A, member RAS oncogene family L homeolog)
- rab22a.S (RAB22A, member RAS oncogene family S homeolog)
- rab23.S (RAB23, member RAS oncogene family S homeolog)
- rab31.S (RAB31, member RAS oncogene family S homeolog)
- rab34.L (RAB34, member RAS oncogene family L homeolog)
- rab34.S (RAB34, member RAS oncogene family S homeolog)
- rab43.S (RAB43, member RAS oncogene family S homeolog)
- rab7b.L (RAB7B, member RAS oncogene family L homeolog)
- rab7b.S (RAB7B, member RAS oncogene family S homeolog)
- rab8a.L (RAB8A, member RAS oncogene family L homeolog)
- rab8b.L (RAB8B, member RAS oncogene family L homeolog)
- rab8b.S (RAB8B, member RAS oncogene family S homeolog)
- rab9a.L (RAB9A, member RAS oncogene family L homeolog)
- rab9a.S (RAB9A, member RAS oncogene family S homeolog)
- rab9b.L (RAB9B, member RAS oncogene family L homeolog)
- rab9b.S (RAB9B, member RAS oncogene family S homeolog)
- slc15a2.L (solute carrier family 15 member 2 L homeolog)
- slc15a2.S (solute carrier family 15 member 2 S homeolog)
- slc48a1.L (solute carrier family 48 (heme transporter), member 1 L homeolog)
- slc48a1.S (solute carrier family 48 (heme transporter), member 1 S homeolog)
- syt7.L (synaptotagmin 7 L homeolog)
- vamp7.L
- vamp7.S

GO term: phagocytic vesicle membrane
The lipid bilayer surrounding a phagocytic vesicle.
Identifier: GO:0030670
Synonyms: phagosome membrane
Parent terms: is a endocytic vesicle membrane; part of phagocytic vesicle
Child terms with annotated genes: early phagosome membrane (1)
